lactose transport
Pseudomonas aeruginosa PAO1, Gene Ontology annotations

The directed movement of lactose into, out of or within a cell, or between cells, by means of some agent such as a transporter or pore. Lactose is a disaccharide 4-O-beta-D-galactopyranosyl-D-glucose, and constitutes roughly 5% of the milk in almost all mammals.

Identifier: GO:0015767
Parent terms: is a disaccharide transport
Aspect: biological process
Evidence codes: IEA electronic annotation

Genes annotated directly (2):
- PA1682 (MFS metabolite transporter): involved in, IEA
- PA2068 (major facilitator superfamily transporter): involved in, IEA
